Gerstmann-Straussler-Scheinker Disease
Homo sapiens, miEAA, MNDR precursor

microRNAs (12):
hsa-mir-1184-1, hsa-mir-124-2, hsa-mir-124-3, hsa-mir-151a, hsa-mir-1972-1, hsa-mir-203a, hsa-mir-371a, hsa-mir-451a, hsa-mir-486-1, hsa-mir-509-1, hsa-mir-663a, hsa-mir-664a
